Organism: Homo sapiens
Source: Enrichr library GWAS Catalog 2025
Set type: genes mapped to variants associated with a trait
Resource: https://www.ebi.ac.uk/gwas

Genes (13):
APBB1IP, DNAJC21, EMCN, EYA4, FUT4, GALNT17, IQSEC3, JAKMIP1, PRRX1, SLC9A9, SYNRG, TMC7, TMEM212

Set: RESPONSE TO ANGIOTENSIN II RECEPTOR BLOCKER THERAPY
